Transcription factor: TRAFD1 (TRAF-type zinc finger domain containing 1)
Species: Homo sapiens
Database: ChEA3 tissue library, skin
Content: genes co-expressed with the factor in samples of this tissue

Co-expressed genes (300):
UBE2L6, XXBAC-BPG181B23.6, OAS1, CAMP, SAA4, RPS19, IFITM1, PSME1, RAET1G, OR7E91P, PGAP2, SAA2-SAA4, SIRPB2, GOLT1A, USP18, BCAP31, GAST, IFI35, DASS-161H22.6, AP1M2, ATP6V1G2-DDX39B, EIF6, ELOB, GJB5, IFI27,
AL590763.16, ISG20, DUSP13B, DHRS1, ECE2, ROMO1, TRIM21, CH507-42P11.2, SYCE3, SMIM22, MKRN2OS, DQX1, IFI30, FXYD4, RBM4, RABGGTA, SUGCT, OR7E62P, NR2C2AP, ELL3, HSF2BP, PPCDC, RP11-411B6.6, HMGCL, RP11-296A16.1,
CCDC51, TMEM258, VGLL1, NSFL1C, SYS1, MRPL24, CIAPIN1, GRPEL1, PSMB9, APOBEC3H, COPZ1, BST2, MRGPRX3, MIF4GD, ERGIC3, PRDX5, PRDX2, RP11-462H3.2, COX4I1, NDUFB9, RP11-208G20.2, VPS28, SSR4, FKBPL, PARS2,
BTG4, PSMB8, TPI1, CDA, TPI1P1, ATP6V0D1, RP11-26H16.4, STARD5, TMEM265, COX6A1, ECH1, WHR1, VAMP8, UQCC2, ATP6V1F, CPA5, NDUFA7, TSTD1, PDZK1IP1, EDEM2, PSENEN, BOLA2B, S100A11, AUP1, ELOVL1,
RP11-544M22.13, ACSF2, SHLD1, PUDPP1, CD68, POLR1C, ZP4, ZNF691, APEX2, TM9SF4, RP11-402G3.3, MRPS18A, NOP10, CFB, PRR15L, CYP2J2, PSME2, NDUFC2-KCTD14, C6orf52, RPL36, SERF2, OR7E10P, MYBPHL, SAA2, RPL12P14,
CHMP4A, TMEM253, SAP30BP, UFD1, RAB19, KRTCAP2, SLAMF9, ANO7L1, HIGD2A, CCR3, FXYD3, AC096579.13, ANKRD13C-DT, AC024592.12, INTS9, ATG13, UQCR10, BIK, RANGRF, TMEM179B, SYTL3, HLA-DOB, EFNA1, CARD17P, OR52K3P,
IL20RB, ANXA8, PRR13, RP11-697E2.6, PSMC4, ABCF2, EIF3K, OASL, TVP23C-CDRT4, IRF9, ANXA8L1, ATP5MC2, RNF113A, NOP16, AKAP4, PSMB3, TREM2, ZFP57, RNF114, PIGV, CDK5RAP1, RPS26, C19orf53, DYNLRB1, ABCF3,
TAS2R60, CIAO2B, MED8, LAMTOR2, SF3B5, KBTBD4, IFITM3, OTUB1, COX14, COX5B, TMEM208, AP1G2, TLR2, SYNGR4, SARS1, RP11-949J7.8, STYXL1, MRPL17, LMAN2L, AAR2, ATP5PF, NSMCE1, MCRS1, RPP21, CCL4L2,
ORMDL2, NDUFS2, ALOX5AP, CTNNBL1, ERAL1, GOT1, POLR1H, OR2C1, WDR83OS, EOLA2, COQ9, ATP5MC1, RAE1, EDC3, RP11-81A22.5, RSAD2, SDF2, ARFGAP2, CTD-2139B15.1, DPCD, GMPR2, SMIM26, COMMD9, COG4, B4GALT3,
MRPL27, COX6B1, GSTK1, MED27, PPP1R11, MAD2L1BP, NUTF2, CD40, PNKD, AGTRAP, RP4-539M6.19, MEA1, GSTP1, L3MBTL2, TREML1, RFXANK, RNF121, TMEM125, RPP25L, FNTB, OSCP1, CCL4, KPNA7, ULBP2, OR4D2,
PEX14, NBDY, FBXO16, DAZAP2, UGT1A3, PTPN6, TMEM205, ALAS1, CA2, NLRP13, ACY1, TRAPPC1, EIF4E2, ZSWIM3, POLR2I, SEC23B, RNF181, AK8, GET3, HMOX2, SNX11, SCNM1, SLC2A9, MDH2, OR10P1,
UQCRC1, TMEM219, HAX1, ZSCAN5C, SVOPL, BABAM2, MUL1, OR52J3, RPL35, PRPH, UPK2, SAA1, BEX2, DUSP14, EIF3D, LITAF, AC245100.1, TRAPPC3, JMJD7, SPRYD3, MED18, GJA8, VPS11, HADHA, NDUFA9
